Gene list: dlx6
Organism: Homo sapiens
Source: Harmonizome dataset GeneRIF Biological Term Annotations
Set type: biological term
Association: gene-biological term associations from literature-supported statements describing functions of genes
Measurement: association by literature curation
distal-less homeobox 6. This gene encodes a member of a homeobox transcription factor gene family similiar to the Drosophila distal-less gene. This family is comprised of at least 6 different members that encode proteins with roles in forebrain and craniofacial development. This gene is in a tail-to-tail configuration with another member of the family on the long arm of chromosome 7. [provided by RefSeq, Jul 2008] (NCBI Entrez Gene Database, 1750)

Genes (6):
- DLX5 (distal-less homeobox 5)
- CKAP4 (cytoskeleton associated protein 4)
- DYNC1I1 (dynein cytoplasmic 1 intermediate chain 1)
- MSX1 (msh homeobox 1)
- DLX6 (distal-less homeobox 6)
- SEM1 (SEM1 26S proteasome subunit)
